microRNA set: RP11-440L14.1
Species: Homo sapiens
Database: miEAA, NPInter mature

microRNAs (6):
hsa-miR-135b-5p hsa-miR-142-3p hsa-miR-217-5p hsa-miR-454-3p hsa-miR-5590-3p hsa-miR-613
